Organism: Danio rerio
Source: ZFIN single-gene phenotypes, by affected structure or process
Aspect: biological process

Genes whose perturbation gives this phenotype (1):
- ptbp1a (polypyrimidine tract binding protein 1a): (disrupted) ptbp1a<p50ada/p50ada> (AB) ZDB-PUB-090217-11; (disrupted) ptbp1a<p50ada/p50ada> (TU) ZDB-PUB-090217-11

Phenotype: negative regulation of Notch signaling pathway
Any process that stops, prevents, or reduces the frequency, rate or extent of the Notch signaling pathway.
Identifier: GO:0045746
Synonyms: down regulation of Notch signaling pathway; down-regulation of Notch signaling pathway; downregulation of Notch signaling pathway; negative regulation of N signaling pathway; negative regulation of N signalling pathway; negative regulation of Notch signalling pathway
Parent terms: is a regulation of Notch signaling pathway; is a negative regulation of signal transduction
Regulates: negatively regulates Notch signaling pathway
